Gene set: Choroid Plexus Papilloma
Species: Homo sapiens
Database: Harmonizome dataset DisGeNET Gene-Disease Associations
Description: OMIM mapping confirmed by DO. [SN]. (Human Disease Ontology, DOID_2626)
Link: https://www.disgenet.org/browser/0/1/0/C0205770
Set type: disease
Association: gene-disease associations curated from genetic association studies
Measurement: genetic association by data aggregation from genome-wide association and other genetic association studies

Genes (63):
LEPR, SDS, RPS27A, ZNF501, TWIST1, FOXJ1, RASSF1, ZNF569, ZNF436, IGF2R, TTR, SOD1, CRP, SHC3, MKRN3, S1PR3, ZNF763, IGF1R, STC1, IGFBP3, FSHB, OPRM1, IL6, AMH, PCGF3,
CTNNB1, CDKN2A, CASP8, KISS1, P2RX3, LIN28B, NUCB2, NPVF, LHCGR, DLK1, PROKR2, ZNF629, SHBG, APC, ZNF44, LTF, IGF1, RETN, POU1F1, TNFSF10, CAT, ERBB3, SMARCB1, SOX2, LEP,
TP53, IGF2, KCNK9, ESR1, VIP, NIN, MYC, MCF2L2, KISS1R, POMC, CYP19A1, DLX5, BGLAP
